NCI-H526
Homo sapiens, Harmonizome dataset GDSC Cell Line Gene Expression Profiles

Human small cell lung cancer cell line; established from a 55 years old caucasian male. (BRENDA Tissue and Enzyme Source Ontology, BTO_0005366)

Set type: cell line
Association: gene-cell line associations by differential expression of gene across cell lines
Measurement: gene expression by microarray

High expression (305):
BMX, AVIL, NEB, CHEK1, OMG, ARL5A, QSER1, IKZF5, HSPA4L, MKRN1, BRIX1, IMP4, PUM1, DLAT, THYN1, ZBTB44, PTPRT, IL17RB, USPL1, TNFSF8, NAB1, GFI1B, GPR12, MRE11, SRSF8,
GNG13, TMPRSS3, VBP1, ALG9, PLA2G4A, CREBZF, PUS3, ACADSB, ADARB2, SCGB2A1, UCK2, DCAF13, ZNF614, POU2F3, ENPP4, PRKAB2, SNAPC3, MNX1, KCNK7, IL13RA1, ZW10, FAM20B, CHRNA10, CDKN1C, C1QA,
HOXD1, RCBTB1, KIT, SCML2, PNMA1, KPNA5, DUSP12, SIAH1, NAA16, IRAG2, PDZRN3, GMCL1, KCNC4, GRIK4, CRLF3, CRYM, LIMD1, NMU, APOO, ACVR1B, NUP58, PELI2, YY1AP1, VN1R1, REXO2,
CUL5, TNFRSF25, MARK3, EFL1, ASTN2, AKAP5, PTPN18, SLC8A1, OSBP, CERS6, XCL2, DDX1, EIF5, OR2S2, BOK, RBM39, WDR76, ACYP1, DDX25, ASCL2, HINFP, PLA2R1, CACYBP, SC5D, TAF1D,
PSPC1, TPR, RBBP7, UBE4A, NFRKB, RFC5, SNRNP40, RIC3, HNF4G, DNAJB1, TMEM87A, TOR3A, SNIP1, SLC25A40, HSPA6, MLXIP, IFT122, PHF3, RBM38, NASP, GPKOW, NMNAT2, WDR33, TDRKH, PTS,
ABL2, H4C6, KAT5, MYCN, APBB2, BMP15, AFP, RGS13, ACAD8, STAU2, SF3B1, OVOL1, OR3A1, CHD1L, WDHD1, POGZ, PPM1E, BLM, KLHL2, ANP32E, COXFA4L2, ANO2, VPS72, AASDHPPT, ACTL7B,
CYP11B2, ZMYM2, RHBDL1, MYB, ANKHD1, ZNF227, MMP26, CDH22, ABCE1, ZNF528, MPC2, MSH2, HOXC5, CTR9, DCTN4, TTC33, NOMO3, DKC1, PITRM1, CKAP5, NEUROG1, RIF1, SH3GL3, C9, NCAPD3,
PCP4, IFNA4, PHKA1, MYOM2, DGKI, PNN, PPIG, EN1, CHN2, DSCR4, CLDN11, CYP11B1, IPO5, ARHGAP32, ZNF442, SNRNP35, BNIP3, GNL2, PCBP1, XCL1, PPIH, POT1, MYCNOS, PFKFB4, ARHGEF4,
GJA5, PDK1, DCPS, DRG1, EXOSC5, ARF1P1, PRPF39, NDUFA5, PDHA1, MT3, ADGRD2, SETD4, EPHB3, ZNF586, GLMN, DLG2, MCM2, MYOZ3, ATP5MG, BTBD1, ARHGEF12, BUB3, ZRSR2, HLTF, NIPSNAP2,
LILRA6, FOXJ3, MPPED1, FAF1, FGF13, PAFAH1B3, EIF2B3, KNTC1, UGT8, AGO3, LYPLA1, GPRASP1, PBXIP1, INCENP, HSPA1B, ABCB7, IVNS1ABP, CAMSAP1, HOXC4, MRPL20, BCL9, MT1G, PDS5B, PUM3, EXOSC8,
PFKFB1, TBX19, P2RX2, EPO, OSGEPL1, SRPK2, DLGAP2, GALK1, GOLGA8A, ZNF665, FAM153A, TFDP1, POLA1, SLC29A1, LRP4, RTN3, CYRIA, DIXDC1, SLBP, ZNF155, UBAC1, SCNM1, DPYSL3, MPP1, PRPF3,
CCL24, DBNDD2, STAMBPL1, MCM4, SNAP25, NUP205, TCP10L3, BRSK2, PDE2A, RNF38, COPS2, DPPA4, SAP18, RFC3, NRL, NUS1P3, ASB7, POU3F3, CCN3, MRPS14, ZFP69B, SULT4A1, CRYAA, POGK, KCNQ1,
ASPA, KCNC3, DYNC1I1, GRK1, SLC41A3

Low expression (250):
CRTAP, COQ4, SRA1, NAGPA, H6PD, SSNA1, CTDNEP1, PBX3, FOSL2, CANT1, ATP6V0E1, SNX17, UROS, EPS15, SLC35A5, MGAT1, RARG, COASY, FAF2, MAPKAPK2, NT5E, EDF1, NPLOC4, EPB41L2, XPC,
DDX19A, LMF2, JOSD1, COPE, NFKB1, LASP1, ATP6V0C, NEDD4, FOXO1, SLC61A1, OR7E156P, DEGS1, TMEM109, ZCWPW1, IL17RA, MAP2K2, POFUT2, GMPPA, CACNB1, EPAS1, TADA3, HS1BP3, OSBPL3, SETX, DIMT1,
TNFRSF8, ARID5B, ESYT1, COL17A1, CNPY2, NR1H2, ARHGEF18, CAPZB, RXYLT1, HLCS, GALNT1, MAOA, NDEL1, MAN2A1, CD99, BICD2, IL6ST, CTNS, BCL6, MPG, FAM32A, AXIN1, CIB1, TNIP2, TRIM26,
N4BP1, EPN2, TAX1BP3, OGFOD1, MAST3, MGLL, MRPL28, ATP2C1, UQCR11, PLEKHM1, RNF121, GUK1, ARHGAP10, TNS2, AGA, PLAAT4, PLPBP, FLRT3, CTDP1, SH3BGRL3, PTCD2, THOC5, PLA2G15, LMAN2, LGALS1,
MTR, NEDD9, IL10RB, GPR21, RPS6KC1, ATP6V1E1, DNAJC13, SGMS1, PGLS, ANXA2P2, SEC61B, CINP, HMG20B, NOCT, TMBIM4, DACH1, MAPKAP1, ATP13A1, PISD, MBTPS1, TOB2, PLSCR4, MYC, UBE2D1, IFI16,
ASXL2, DZIP3, SLC9A8, VCP, AP3D1, VPS4A, EDNRB, PMEPA1, RAPGEF6, PIK3CD, HSPG2, CREB3, KHSRP, CNN2, MSRB1, ZNF672, B4GALT4, LONP2, WARS1, PCDH11X, UFD1, B4GALT7, DNAJB12, SEPTIN10, TRIM38,
SMYD2, VAC14, SLC5A2, PPP2R5B, TP53I3, EPHB4, TRIM5, NAT1, G3BP2, TRAPPC2L, PIGG, WASHC4, TMEM92, ARF3, CSTA, FASTK, ABCC10, SGPL1, NIPA2, TTC1, TBC1D9B, RNPEP, NSD1, GNA12, SLC35H1,
AVEN, IFI6, ZYX, ATP1B3, ERBB2, ZNF276, RCN3, FYCO1, LGALS4, TUBA3C, TIMP1, ABHD6, PYGL, TRIOBP, ERBIN, TLE5, TRIM27, WDR45, CDH10, HPS1, ECE1, CPT2, SAR1A, TAS2R10, SULT1C2,
SPRED2, EIF3G, TMEM39A, GLRX2, SOS1, EIF4G3, GALNT2, ZNF668, RER1, GINS4, SIL1, RGS19, CDC37, PIGV, UBE2Z, TPM4, CLCN7, EGFL6, APOL6, SULF1, IRAK4, DRAM1, KIN, LIMS1, ZNF189,
SEC24A, PPP3CC, INVS, MPPE1, RAP2B, ARSB, MCTP2, ITPKB, DRC8, GOLGA2, MAP3K8, CTSB, FBXL12, GNS, ABI3BP, TMEM106B, TRAK2, SEC24D, NPC1, PPP6C, IGFBP3, RAB5B, ACTR1A, COMT, NADSYN1
